Set: endometriosis
Species: Homo sapiens
Database: Harmonizome dataset GAD Gene-Disease Associations
Description: The growth of functional endometrial tissue in anatomic sites outside the uterine body. It most often occurs in the pelvic organs. (Experimental Factor Ontology, EFO_0001065)
Set type: disease
Association: gene-disease associations curated from genetic association studies
Measurement: genetic association by data aggregation from genome-wide association and other genetic association studies

Genes (85):
IL2RB, CYP19A1, NFKB1, ARNT, PPARG, HLA-DQB1, ACE, AHSG, IL1A, NOS3, HLA-DPB1, PIK3CA, ICAM1, MMP2, IL6, VDR, FGF1, COMT, PGR, FASLG, LTA, PTPN22, GSTT1, HLA-A, GNRH1,
TGFB1, AR, IL10, HLA-B, IL4, MMP7, ESR1, CYP1A1, CYP2E1, APEX1, GALT, TACR1, AKT1, GSTP1, ERCC5, CLOCK, EPHX1, TNFRSF1A, VEGFA, FSHR, MMP12, MMP1, CYP2C19, CXCL8, CCL5,
CDKN2B-AS1, OGG1, EGFR, PLG, TNFRSF1B, NFE2L3, NRIP1, XRCC1, TP53, MMP3, ESR2, TNF, IFNG, MMP9, HSD17B1, AHR, GSTM1, CYP17A1, IL1R1, IL18, HLA-DRB1, CDKN1B, FAS, KIR3DS1, SERPINE1,
WNT4, ERCC2, HLA-DQA1, CYP1B1, NAT2, HLA-C, MMP13, HOXA10, TIMP2, IL1B
